Organism: Caenorhabditis elegans
Source: WormEnrichr library GO Cellular Component AutoRIF Predicted zscore
Set type: genes predicted for the term from their co-expression with genes already linked to it

Genes (200):
C27D9.1, pold-1, smc-3, memi-1, msh-6, mex-5, F31F6.1, sqv-5, samp-1, hmp-2, puf-6, zyg-11, dgtr-1, lat-1, tbc-20, ppm-1.D, ubr-5, pole-1, R10E4.11, scc-3, rcor-1, mex-1, scc-1, pod-1, C50E3.5,
lotr-1, zyg-9, npp-8, ptc-1, cbd-1, meg-1, drp-1, vab-1, ZK688.5, pig-1, jmjd-2, hcp-1, mtm-3, puf-11, C01F1.6, Y77E11A.7, egg-2, gla-3, mrp-4, him-1, srgp-1, kin-4, uba-1, rsa-2, npp-14,
C50F2.2, M106.2, rict-1, lex-1, F31F6.3, npp-3, F26F2.7, dog-1, spn-4, M04F3.5, ccr-4, pqn-20, rnp-8, Y57A10A.31, lin-36, H04D03.2, memi-2, puf-3, oma-2, snrp-200, gld-3, pqn-59, larp-5, trcs-2, T19B4.5,
orc-1, unc-40, let-99, acs-13, ani-1, ima-2, egg-6, C06A1.4, arid-1, ztf-20, cye-1, xnd-1, T07C4.3, pis-1, num-1, wee-1.3, pup-2, ulp-2, xpo-1, nos-3, sup-17, puf-10, rskn-1, egg-1, mre-11,
nemp-1, dna-2, attf-3, set-9, hpo-40, gld-1, wdr-5.3, R119.1, gls-1, F23D12.2, F56C9.10, maph-1.2, F54E12.2, crml-1, rpn-1, cdc-48.1, klp-19, rme-2, Y53F4B.9, sumv-1, F41H10.3, K12D12.5, hrpu-1, B0511.12, inpp-4B,
egg-5, ints-2, sur-2, meg-2, mel-28, dock-11, sep-1, par-4, gld-4, C50B6.3, top-2, memi-3, npp-10, F26G1.1, R04D3.3, gex-3, tim-1, athp-1, puf-5, let-711, glp-1, glh-2, F45F2.10, ama-1, fcho-1,
Y48G1C.8, ced-3, C32D5.10, mrp-7, Y56A3A.16, mcm-2, gsox-1, T24D1.3, rga-3, mip-2, D1044.6, unc-71, W04A8.6, nefr-1, cpb-3, bltp-2, cgh-1, gyg-2, usip-1, daf-18, F33E11.3, K09E3.7, hrde-1, mask-1, chin-1,
ing-3, rmh-1, oops-1, maco-1, deps-1, R05H10.3, smc-6, ntl-2.2, Y41D4B.4, sinh-1, isw-1, nos-1, cpg-1, zwl-1, par-3, npp-7, icp-1, smc-4, clk-2, sel-5, wago-1, wago-4, npp-9, W06B4.1, Y65A5A.2

Set: cortical actin cytoskeleton (GO:0030864)
